TGA6 (AT3G12250) (part 4 of 4)
Arabidopsis thaliana, AGRIS AtRegNet

DAP-seq targets, PMID 27203113, continued:
CAX9, CB5-C, CBF1, CBF2, CBF4, CBL1, CBL10, CBL2, CBL3, CBL5, CBL8, CBR, CBSX4, CBSX5, CBSX6, CCB1, CCB3, CCC1, CCD1, CCD7, CCD8, CCOAMT, CCoAOMT1, CCP1, CCP2,
CCR1, CCR2, CCR3, CCR4, CCT, CCT1, CCT2, CDC20.5, CDC27a, CDC5, CDF2, CDF3, CDG1, CDKC2, CDKD1;3, CDKE;1, CDL1, CDPK1, CDPK9, CDS1, CDS2, CDS4, CDSP32, CDT1B, CEF,
CEJ1, CEP1, CEP2, CER1, CER10, CES, CESA1, CESA10, CESA6, CESA9, CGR3, CHAL, CHAT, CHIA, ChiC, CHIP, CHR17, chr31, CHR4, CHX14, CHX17, CHX20, CHX21, CHX23, CHX24,
CHX25, CHX26, CHX27, chx28, CHX4, CHX6B, CHX9, CIA2, CIB22, CID10, CID6, CID7, CID8, CID9, CIL, CINV2, CIP4, CIP4.1, CIP7, CIPK12, CIPK13, CIPK15, CIPK16, CIPK17, CIPK18,
CIPK19, CIPK20, CIPK22, CIPK23, CIPK25, CIPK3, CIPK4, CIPK5, CIPK8, CIPK9, CK1, ckl10, ckl12, CKL2, ckl8, CKS, CKX2, CKX3, CKX4, CKX5, CKX7, CLASP, CLC-B, CLC-C, CLC-E,
CLC2, CLE1, CLE14, CLE19, CLE27, CLE3, CLE40, CLE42, CLE43, CLE44, CLE8, CLPP4, CLPR4, CLPX, CLT1, CLT2, CLV3, CM1, CML23, CML37, CMPG1, CMPG2, CMT1, CMT3, CNGC1,
CNGC16, CNGC18, CNGC3, CNGC8, CNI1, CNX1, CNX2, CNX3, CNX7, COB, COBL7, COI1, COL2, COL3, COL4, COL5, COP1, COP9, COPT1, COPT2, COPT3, COQ3, COR15A, COR27, COR314-TM2,
COR413-PM2, CORI3, COX19-2, CP1, CP12-3, CP29, CP33, CP5, CPA, CPD, CPFTSY, cpHsc70-2, CPI1, CPK17, CPK24, CPK29, CPK30, CPK5, CPK6, CPK9, CPL1, CPL3, CPL5, CPN20, CPN60A,
Cpn60beta3, CPR5, CPSF160, cPT5, cPT6, CRA1, CRB, CRCK2, CRF1, CRF10, CRF2, CRF3, CRF4, CRF6, CRF7, CRH1, CRK, CRK1, CRK10, CRK2, CRK23, CRK27, CRK3, CRK36, CRK37,
CRK41, CRK42, CRK5, CRK8, CRR2, CRR22, CRR3, CRR42, CRT1a, CRT1b, CRU2, CRU3, CRY3, CSD1, CSD2, CSDP1, CSI1, CSLA01, CSLA02, CSLA10, CSLA11, CSLB02, CSLC04, CSLC5, CSLC6,
CSLD3, CSLE1, CSLG1, CSLG3, CSN5A, CSN6A, CSP3, CSR1, CST, CTF18, CTF2B, CTF7, CTL2, CTR1, CUC1, CUC2, CUC3, cwINV4, CWINV5, CWLP, CXE12, CXE16, CXE18, CYB-1, CYCA1;1,
CYCA1;2, CYCD3;1, CYCD3;3, CYCD5;1, CYCD6;1, CYCD7;1, CYCJ18, CYCP1;1, CYCP2;1, CYCP3;2, CYCP4;1, CYCP4;3, CYCT1;1, CYP5, CYP51G1, CYP702A3, CYP702A5, CYP704A1, CYP704B1, CYP705A20, CYP705A24, CYP705A4, CYP705A5, CYP705A6, CYP706A1,
CYP706A3, CYP706A4, CYP706A6, CYP706A7, CYP707A1, CYP707A3, CYP707A4, CYP708A1, CYP709B2, CYP710A1, CYP710A2, CYP710A3, CYP712A1, CYP714A1, CYP714A2, CYP715A1, CYP716A1, CYP716A2, CYP71A13, CYP71A15, CYP71A16, CYP71A20, CYP71A21, CYP71A22, CYP71A25,
CYP71A26, CYP71A27, CYP71A28, CYP71B10, CYP71B12, CYP71B16, CYP71B19, CYP71B22, CYP71B24, CYP71B25, CYP71B3, CYP71B33, CYP71B6, CYP722A1, CYP72A13, CYP72A14, CYP72A15, CYP72A7, CYP72C1, CYP735A1, CYP76C1, CYP76G1, CYP77B1, CYP78A10, CYP78A7,
CYP78A8, CYP78A9, CYP79B3, CYP79C1, CYP79C2, CYP79F1, CYP81D1, CYP81D11, CYP81D2, CYP81D5, CYP81D8, CYP81F2, CYP81F3, CYP81K2, CYP82C3, CYP82C4, CYP82F1, CYP82G1, CYP83A1, CYP83B1, CYP84A4, CYP86A1, CYP86A2, CYP86A4, CYP86A7,
CYP86A8, CYP86C1, CYP86C4, CYP88A3, CYP89A5, CYP89A6, CYP91A2, CYP94B1, CYP94B2, CYP94B3, CYP94C1, CYP96A10, CYP96A12, CYP96A14P, CYP96A15, CYP96A4, CYP96A5, CYP97A3, CYP98A3, CYS1, CYT1, CZF1, DAA1, DABB1, DAC,
DAD1, DAD2, DAL1, DAR2, DAR7, DAW1, DAZ1, DAZ2, DCAF1, DCF, DCL1, DCL2, DCP5, DCP5-L, DDF1, DEAR2, DEG12, DEG13, DEG14, DEG3, DEG4, DEG7, DEG8, DEK1, DELTA-TIP,
DELTA-VPE, DEP, DER1, DER2.2, DES-1-LIKE, DET1, DFL1, DGD1, DGK2, DGK3, DGK6, DGK7, DHAR1, DHAR2, DHDPS1, DIC2, DIC3, DIM1A, DIM1B, DIN10, DIN2, DIN9, DIP2, DIS2, DJ1A,
DJ1B, DJ1C, DJ1F, DMC1, DML2, DMP1, DMP2, DMR6, DMS11, DOF1, DOF2, DOF2.4, DOF4.5, DOF4.7, DOF6, DOG1, DOGT1, DOR, DOX1, DPA4, DPE2, DPL1, DPMS3, DRB2, DRB5,
DREB2A, DREB2C, DRP4B, DRT100, DRT112, DSK2, DSPTP1, DSS1(I), DSS1(V), DTA2, DUF6, DUF7, DUO3, DUR3, DVL21, DWA2, DWA3, DWF1, DWF4, DXPS1, DYL1, E12A11, E13L3, E2F3, EARLI1,
EBF1, EBF2, EBP, EBS1, EC1.1, EC1.3, EC1.4, EC1.5, ECA4, ECH2, ECHID, ECI1, ECIP1, ECP63, ECS1, ECT3, ECT4, ECT5, ECT6, ECT7, ECT9, EDA10, EDA12, EDA16, EDA24,
EDA3, EDA31, EDA34, EDA36, EDA39, EDA6, EDA7, EDA8, EDA9, EDE1, EDF3, EDL3, EDM2, EDR2, EDS16, EFR, EHD1, EICBP.B, EID1, EIF2, EIF2 ALPHA, EIF3C, EIF3K, EIF4A-2, eIF4E3,
eIF6A, EIL2, EIN3, EIN4, EIP9, EIR1, ELC, ELF3, ELF5A-1, ELF7, ELF8, ELF9, ELI3-1, ELI3-2, ELIP1, ELO3, ELP, ELP2, EMB1025, emb1027, EMB1030, EMB1135, emb1138, EMB1144, emb1187,
emb1211, emb1379, emb1427, emb1441, EMB1467, emb1688, EMB1691, EMB1873, EMB1968, emb2004, EMB2024, emb2204, EMB2219, EMB2247, EMB2271, EMB2296, EMB2369, emb2386, emb2411, EMB2423, emb2444, EMB2453, EMB25, EMB2654, EMB269,
EMB2729, emb2731, emb2734, emb2737, emb2742, EMB2756, EMB2763, EMB2765, EMB2766, EMB2771, EMB2773, EMB2775, EMB2799, EMB2820, EMB3103, EMB3120, EMB3126, EMB3142, EMB506, EMB93, EMB976, EME1B, EMF1, EMS1, ENDO5,
ENOC, ENODL1, ENODL14, ENODL4, ENODL8, ENODL9, ENT6, EOL2, EPC1, EPF1, ER, ER-ANT1, ERA1, ERD10, ERD15, ERD2, ERD2B, ERD5, ERD7, ERF-1, ERF1-2, ERF10, ERF104, ERF12, ERF13,
ERF15, ERF2, ERF38, ERF4, ERF5, ERF6, ERF8, ERF9, ERS, ESC, ESL1, ESM1, ESP, ESR1, ETC1, ETFQO, ETG1, ETP1, ETR1, EX1, EX2, EXGT-A3, EXL2, EXL3, EXL4,
EXL5, EXL6, EXLA1, EXLA3, EXLB1, EXO, EXO70D3, EXO70F1, EXO70H1, EXO70H3, EXO70H4, EXO70H7, EXO70H8, EXPA1, EXPA14, EXPA16, EXPA2, EXPA21, EXPA24, EXPA6, EXPA9, EXPB1, EXPB3, EXPB6, EXT-like,
EXT10, EXT11, EXT3, EXT6, EYA, EYE, F3H, F8H, FAB1A, FAB1D, FAC1, FACE2, FAD2, FAD3, FAD6, FAD7, FAF3, FAF4, FAH1, FAO3, FAP1, FAR4, FAR7, FAS1, FASS,
FATB, FBA2, FBA4, FBH4, FBL17, FBP, FBP7, FBR12, FBS1, FBS2, FD, FD1, FDH, FDM2, FER, FER2, FEY, FEZ, FH6, FH8, FHL, FHY1, FIB, FIM1, FIP1,
FIP1[V], FIP2, FIS2, FKBP15-1, FKD1, FKF1, FLA1, FLA14, FLA16, FLA17, FLA18, FLA2, FLC, FLK, FLN2, FLP, FLP1, FLR1, FLS1, FLS2, FLS5, FMO, FNR2, FOLB2, FP3,
FPF1, FPS2, FQR1, FRA3, FRD3, FRL2, FRO1, FRO2, FRO3, FRO7, FRS3, FRS5, FRS8, FT, FTIP1, FTM1, FTRA1, ftsh10, ftsh3, FU, FUC95A, FUG1, FUM2, FUS3, FUS5,
FUS6, FUT4, FYPP1, FZF, FZL, FZR3, G3Pp1, G3Pp2, G6PD2, GA1, GA2, GA20OX1, GA20OX2, GA2OX2, GA2OX4, GA2OX8, GA3OX1, GA3OX2, GA3OX3, GAE6, GAI, GALK, GALS2, GALS3, GAMMA CAL1,
GAMMA CAL2, GAMMA-ADAPTIN 1, GAMMA-VPE, GAMT1, GAMT2, GAPA-2, GAPC1, GAPCP-1, GASA1, GASA6, GATA1, GATA10, GATA11, GATA13, GATA14, GATA15, GATA19, GATA2, GATA20, GATA27, GATA4, GATA5, GATB, GATL10, GATL3,
GATL7, GAUT11, GAUT3, GAUT6, GB2, GBF2, GBF3, GBF6, GC2, GC5, GC6, GCH, GCN2, GCS1, GCT, GDAP1, GDH2, GDH3, GDI1, GDI2, GDPD2, GDU2, GDU3, GDU5, GEA6,
GER1, GER3, GFA2, GGH3, GGP1, GGPS4, GGPS6, GGR, GGT3, GGT4, GH3.1, GH3.17, GH3.3, GH3.4, GH3.9, GH9A1, GH9A4, GH9B13, GH9B14, GH9B16, GH9B18, GH9B6, GH9B7, GH9C2, GH9C3,
GHS1, GI, GID1B, GIK, GILP, GILT, GIP1, GL22, GL3, GLDH, GLE1, GLK2, GLL22, GLOX1, GLP6, GLP7, GLR1.3, GLR2.2, GLR2.3, GLR2.4, GLR2.7, GLR2.9, GLT1, GLTP2, GLTP3,
GLU1, GLU2, GLUR2, GLX1, GLX2-5, GLY1, GLYI4, GLYI7, GLYI8, GMD1, GMI1, GMII, GNC, GNL1, GolS1, GolS10, GolS3, GolS5, GolS6, GONST3, GPAT2, GPAT5, GPAT6, GPAT7, GPK1,
GPP1, GPS1, GPT, GPX3, GPX4, GPX6, GR-RBP1, GR1, GRF1, GRF10, GRF2, GRF9, GRH1, GRI, GRIK1, GRP17, GRP19, GRP2, GRP2B, GRP3S, GRP9, GRV2, GRX4, GRX480, GRXS13,
GS1, GSA1, GSA2, GSL04, GSL09, GSL1, GSL10, GSL11, GSL12, GSTF12, GSTF14, GSTF6, GSTL1, GSTU1, GSTU11, GSTU18, GSTU19, GSTU2, GSTU20, GSTU21, GSTU22, GSTU24, GSTU25, GSTU26, GSTU7,
GSTU8, GSTU9, GT13, GT18, GT2, GT72B1, GTA2, GTB1, GTE2, GTE4, GTE7, GTE8, GTG2, GTL1, GTR1, GTR2, GulLO3, GulLO5, GulLO6, GUN1, GUS2, GUS3, GXM2, GXMT1, GYRB2,
HA1, HA11, HA2, HA3, HA4, HA5, HA6, HA7, HA9, HAB2, HAC2, HAC4, HAC5, HAE, HAF2, HAG1, HAG2, HAI1, HAI2, HAI3, HAK5, HAM2, HAM3, HAOX1, HAT1,
HAT14, HAT2, HAT3, HAT9, HB-1, HB-12, HB-2, HB-3, HB-7, HB-8, HB16, HB17, HB21, HB22, HB25, HB26, HB28, HB31, HB32, HB33, HB5, HB51, HBT, HCEF1, HCF152,
HCF244, HCT, HD1, HD2B, HDA05, HDA15, HDA7, HDA9, HDG12, HDG3, HDG8, HEB1, HEC2, HEC3, HEMA2, hemb2, HEMD, HEME2, HESO1, HEXO3, HFR1, HGL1, HGO, HHP1, HHP3,
HINT 2, HINT4, HIPL2, HIPP22, HIPP25, HIR2, HIS1-3, HISN5B, HIT1, HIT3, HK3, HK5, HKL1, HKL3, HLS1, HMA1, HMA2, HMA5, HMGB1, HMGS, HMT3, HO4, HOG1, HOL3, HON4,
HON5, Hop1, HP6, HPR, HPR3, Hrd1B, HRS1, HSA32, HSD3, HSD5, HSF4, HSFA3, HSFA9, HSFB2A, HSFB3, HSFC1, HSI2, HSL1, HSL2, HSP1, HSP17.6II, Hsp70-2, HSP90.1, HST, HT1,
HTA13, HTA7, HTB11, HTH, HUA2, HUB1, HUB2, HVA22B, HVA22C, HVA22D, HVA22J, HVT1, HWI1, HXK1, HXK3, HYR1, IAA16, IAA19, IAA20, IAA28, IAA32, IAA6, IAA8, IAA9, IAGLU,
IAR1, IBH1, IBM1, IBR10, IBR3, IBS1, ICDH, ICE1, ICK1, ICL, ICR1, IDA, IDD11, IDD12, IDD2, IDD4, IDD5, IDH-IV, IDH1, IDH2, IDL3, IDL4, IDL5, IGMT5, IKU1,
ILL2, ILR2, IMP4, IMPA-1, IMPA-6, IMS1, INDH, INO80, INVH, iPGAM2, IPK1, IPMI2, IPS1, IPT7, IQD1, IQD13, IQD18, IQD22, IQD23, IQD25, IQD26, iqd32, IQD5, IRE1A, IREG1,
IRX12, IRX3, IRX9-L, ISA1, ISU1, ITPK4, IWS1, JAC1, JAG, JAL22, JAL23, JAL31, JAL33, JAL34, JAR1, JAZ11, JAZ3, JKD, JLO, JMJ18, JP630, KAC2, KAK, KAN, KAN2,
KAT2, KAT3, KCO1, KCO2, KCO3, KCO5, KCO6, KCS18, KCS2, KCS3, KCS5, KCS6, KCS8, KCS9, KDTA, KEA1, KEA3, KEA4, KEG, KELP, KICP-02, KIN10, KIN11, KINESIN-12B, KING1,
KMS1, KMS2, KNAT1, KNAT3, KNAT4, KNAT6, KNATM, KOM, KPHMT1, KPL, KRP2, KRP6, KT1, KU80, KUF1, KUOX1, KUP11, KUP5, KUP6, LAC1, LAC10, LAC13, LAC16, LAC7, LAC8,
LACS1, LACS3, LACS4, LACS7, LACS8, LACS9, LAP5, LARP1c, LARP6b, LAS, LAX1, LAX2, LBA1, LBD1, LBD11, LBD16, LBD18, LBD20, LBD21, LBD31, LBD32, LBD37, LBD39, LBD41, LBD7,
LBO1, LCB1, LCD, LCD1, LCR12, LCR17, LCR19, LCR37, LCR39, LCR43, LCR44, LCR49, LCR53, LCR54, LCR55, LCR58, LCR59, LCR66, LCR73, LCR84, LCV2, LEA, LEA18, LEA4-5, LEA7,
LEC1, LECRKA4.2, LECRKA4.3, LFR, LFY, LGO, LHB1B1, LHCA4, Lhca5, LHCB2.2, LHCB2.3, LHCB3, LHCB4.2, LHCB4.3, LHCB5, LHT1, LHT2, LHT7, LHY, LIF2, LIG6, LIN2, LLG3, LNG1, LOB,
LOG3, LOG5, LOG7, LOH2, LON1, LON2, LON3, LON4, LOS4, LOV1, LOX1, LOX2, LOX3, LOX4, LOX5, LOX6, LPA1, LPA19, LPAT2, LPPgamma, LPR1, LPR2, LpxB, LRE, LRL1,
LRL2, LRL3, LRX1, LRX3, LSD1, LSH3, LSH5, LSH6, LSH9, LSM3A, LSMT-L, LSU1, LSU2, LSU3, LTA3, LTI30, LTI78, LTP5, LUP1, LUP5, LURP1, LUT2, LYK4, LYK5, LYM1,
LZF1, MAA3, MAC3B, MAD1, MAF3, MAKR1, MAKR6, MAN1, MAN2, MAN7, MAP70-1, MAP70-2, MAP70-3, MAPKKK13, MAPKKK14, MAPKKK15, MAPKKK16, MAPKKK17, MAPKKK18, MAPKKK20, MAPKKK6, MAPKKK7, MAX2, MBD12, MBD13,
MBD7, MBD9, MC1, MC4, MC9, MCCA, MCD1, MCM2, MCM4, MCM6, MCT1, MCT2, MDAR1, MED22B, MEE15, MEE18, MEE23, MEE3, MEE31, MEE34, MEE38, MEE39, MEE44, MEE47, MEE48,
MEE50, MEE53, MEE57, MEE62, MEE66, MEE9, MEF18, MEF22, MEF3, MEF8, MEI1, MEO, MES19, MES7, MES9, MFP2, MGDC, MGH3, MGL, MGP, MGT4, MGT7, MHX, MIF1, MIND,
MIOX1, MIOX2, MIOX4, MIPS1, MIR156d, MIR156e, MIR156f, MIR156g, MIR156h, MIR158a, MIR158b, MIR159a, MIR160a, MIR161, MIR164a, MIR164b, MIR164c, MIR165a, MIR166a, MIR166f, MIR167a, MIR167c, MIR168a, MIR168b, MIR169i,
MIR169j, MIR171a, MIR171c, MIR172a, MIR172b, MIR172d, MIR391, MIR395e, MIR396b, MIR397a, MIR398b, MIR404, MIR405a, MIR406, MIR407, MIR408, MIR414, MIR416, MIR419, MIR420, MIR426, MIR447b, MIR447c, MIR824, MIR836,
MIR839, MIR842, MIR845b, MIR850, MIR852, MIR858a, MIR862, MIR863, MIR868, MIRO1, MIZ1, MKK10, MKK2, MKK3, MKK5, MKK9, ML1, ML4, MLO1, MLO10, MLO11, MLO15, MLO3, MLO8, MLP165,
MLP328, MLP329, mMDH2, MMP, MMZ2, MMZ3, MNP, MNS2, MNS3, MO1, MOM, MOS14, MOS2, MP, MPK10, MPK15, MPK16, MPK17, MPK2, MPK20, MPK5, MPL1, MPPBETA, MPS1, MRE11,
MRH6, MRL1, MRL7, MRN1, MRPL11, MS1, MS5, MSH2, MSH5, MSH6, MSI3, MSL2, MSL3, MSL9, MSR1, MSRB7, MSRB8, MSRB9, MSS1, MTA, mtLPD1, mtLPD2, MTM1, MTM2, MTN1,
MTO2, MTO3, MTPA1, MTR4, MUG3, MUG6, MUG7, MUG8, MUR1, MUR3, MUTE, MVD1, MYB10, MYB101, MYB102, MYB105, MYB107, MYB108, MYB109, MYB110, MYB111, MYB112, MYB116, MYB117, MYB119,
MYB12, MYB121, MYB14, MYB15, MYB17, MYB2, MYB22, MYB23, MYB26, MYB27, MYB3, MYB30, MYB305, MYB31, MYB33, MYB34, MYB36, MYB39, MYB3R-3, MYB3R-4, MYB43, MYB45, MYB47, MYB48, MYB49,
MYB4R1, MYB5, MYB51, MYB54, MYB56, MYB58, MYB61, MYB63, MYB65, MYB66, MYB67, MYB68, MYB69, MYB7, MYB70, MYB72, MYB73, MYB74, MYB78, MYB80, MYB83, MYB84, MYB86, MYB87, MYB89,
MYB9, MYB90, MYB93, MYB94, MYB97, MYB98, MYB99, MYBC1, MYBL2, MYBR1, MYC2, NAC003, NAC004, NAC007, NAC012, NAC014, NAC019, NAC020, NAC025, NAC032, NAC042, NAC046, NAC047, NAC048, NAC053,
NAC057, NAC058, NAC061, NAC062, NAC066, NAC070, NAC073, NAC074, NAC075, NAC076, NAC083, NAC085, NAC089, NAC090, NAC096, NAC099, NAC1, NAC101, NAC102, NAC105, NAC2, NAC3, NACA2, NACA5, NAD-ME1,
NADK1, NADP-ME2, NAF1, NAGK, NAI1, NAKR1, NAKR3, NAM, NAMT1, NANA, NAP, NAP12, NAP7, NAR1, NARA5, NAS1, NAS2, NAS4, NAXT1, NCBP, NCED2, NCED4, NCED5, NCED6, NCED9,
NCLPP7, NDA1, NDB2, NdhO, NdhT, NDPK2, NDT1, NDT2, NEF1, NEK6, NERD, NET1A, NET1B, NET1C, NET2B, NF-YA1, NF-YA4, NF-YA5, NF-YA6, NF-YA7, NF-YA8, NF-YB11, NF-YB13, NF-YB2, NF-YB5,
NF-YB6, NF-YB7, NF-YB8, NF-YC9, NFS1, NFU1, NFU3, NFXL1, NGA1, NGA3, NHD1, NHL8, NHO1, NHX2, NHX3, NHX8, NIA1, NIA2, NIC1, NIC2, NIG, NIG1, NIMIN-2, NIMIN1, NINJA,
NIP1;2, NIP2, NIP3;1, NIP4;1, NIP5;1, NIT1, NIT2, NLM1, NMT2, NOA1, NOP56, NOXY38, NP1, NP3, NPC1, NPC2, NPC3, NPC4, NPC6, NPG1, NPGR1, NPGR2, NPQ6, NPQ7, NPR3,
NPR4, NPSN13, NPY3, NQR, NRAMP3, NRAMP4, NRP2, NRPA1, NRPA2, NRPB1, NRPB3, NRPB4, NRPB6A, NRPD1A, NRPD2A, NRPE7, NRT1.1, NRT1.5, NRT1.6, NRT1.7, NRT1:2, NRT2.2, NRT2.3, NRT2.4, NRT2.6,
NRT2:1, NSH3, NSH5, NSN1, NSP1, NSP2, NST-K1, NST1, NTL8, NTMC2T2.1, NTRC, NTT, NUA, NUC, NUDT10, NUDT12, NUDT18, NUDT20, NUDT22, NUDT8, NUDT9, NUDX14, NUDX23, NUDX25, NUFIP,
OBE1, OBP1, OBP2, OBP3, OBP4, OCP3, OCT1, OCT4, OCT5, OEP16-1, OFP10, OFP12, OFP14, OFP16, OFP17, OFP3, OFP4, OFP6, OFP7, OFP8, OLEO1, OLEO3, OLI2, OMT1, OMTF3,
OPCL1, OPR1, OPR2, OPR3, OPS, OPT2, OPT3, OPT7, OPT8, OPT9, ORA59, ORC5, ORG1, ORP1B, ORP1C, ORP3B, ORP3C, ORP4A, ORP4C, OSM34, OTC, OTLD1, OTP80, OTP81, OTP85,
OVA1, OVA6, OXS2, OZF1, OZF2, p24beta2, p24delta5, P40, P4H13, P4H5, P5CS1, PAA1, PAB3, PAB4, PAB5, PAB6, PAB7, PAB8, PABN1, PAD3, PAE1, PAI3, PAL1, PAM68, PANC,
PAO1, PAO2, PAP1, PAP12, PAP13, PAP14, PAP16, PAP19, PAP20, PAP26, PAP29, PAP3, PAP6, PAP8, PARP1, PARP2, PARVUS, PATL1, PBA1, PBB2, PBC2, PBCP, pBRP2, PBS2, PC-MYB1,
PC1, PCC1, PCK2, PCL1, PCME, PCN, PCNA1, PCNA2, PCR1, PCR2, PD1, PDCB5, PDE327, PDE329, PDE340, PDF1, PDF1.5, PDF1A, PDH-E1 ALPHA, PDH-E1 BETA, PDIL1-1, PDIL2-2, PDIL2-3, PDLP4, PDLP6,
PDLP8, PDR2, PDS1, PDS3, PDV2, PE11, PEI1, PEL3, PEN2, PEN3, PEP7, PEPC1, PEPKR1, PER64, PERK1, PERK10, PERK11, PERK14, PERK2, PERK5, PERK8, PERK9, PETC, PETE1, PEX1,
PEX11A, PEX11B, PEX12, PFA-DSP1, PFA-DSP2, PFD1, PFD6, PFI, PFK2, PFK3, PFK5, PFL, PFS2, PFT1, PG1, PG2, PGA4, PGAZAT, PGL1, PGL2, PGLP2, PGP1, PGP10, PGR5-LIKE A, PGSIP1,
PGSIP3, PGSIP4, PGSIP5, PGSIP7, PHB, PHB3, PHE1, PHI-1, PHIP1, PHO1, PHO1;H1, PHO2, PHOS34, Phox3, PHR1, PHS1, PHS2, PHT1;2, PHT1;3, PHT1;4, PHT1;7, PHT1;9, PHT3;2, PHT4;1, PHT4;2,
PHV, PHYD, PHYLLO, PI-4KBETA1, PI4K GAMMA 1, PI4K GAMMA 7, PIA1, PID, PID2, PIE1, PIF4, PIF7, PIL1, PIL2, PIL5, PIL6, PIMT2, PIN4, PIN5, PIN6, PIN7, PIP, PIP1;4, PIP2;5, PIP2A,
PIP2B, PIP2E, PIP3, PIP5K2, PIP5K6, PIPK10, PIR121, PIRL2, PIRL6, PIRL7, PIRL8, PIRL9, PK3, PKP-ALPHA, PKP-BETA1, PKR2, PKS2, PKT3, PLA-I{beta]2, PLA2-ALPHA, PLAT2, PLAT3, PLC4, PLDALPHA1, PLDALPHA3,
PLDBETA2, PLDDELTA, PLDP1, PLDP2, PLIM2b, PLL2, PLL3, PLL4, PLL5, PLP6, PLP9, PLPB, PMAT1, PMD2, PMDH1, PMDH2, PME1, PME2, PME3, PME5, PME61, PMEI5, PMEPCRF, PMI2, PMP22,
PMR6, PMT5, PNC2, PnsB5, PnsL1, PnsL2, POK1, POLA2, POLGAMMA2, Pol{lambda}, POP2, POR, PORA, PP2-A1, PP2-A11, PP2-A13, PP2-A14, PP2-A15, PP2-A4, PP2-A8, PP2-B15, PP2A-1, PP2AA2, PP5.2, PPa2,
PPC1, PPC2, PPC3, PPC4, PPCK1, PPD1, PPD6, PPDK, PPI2, pPLAIIIbeta, PPOX, PPR596, PR-1-LIKE, PR1, PRA1.A3, PRA1.B3, PRA1.E, PRA1.G1, PRA7, PRA8, PRB1, PRD3, PREP2, PRF4, PRHA,
PRK1, PRK2A, PRL1, PRMT1A, PRMT3, PRMT4A, PRN, PROPEP3, PROPEP6, PRORP2, PROT2, PRP2, PRP39, PRP4, PRP40B, PRPL28, PRR1, PRR3, PRR5, PRR7, PRR9, PRS, PRXR1, PS1, PS2,
PSAE-1, PSAE-2, PSAG, PSAN, PSB28, PSBO2, PSBP-2, PSBR, PSD2, PSD3, PSEUDOSRKA, PSI-P, PSK1, PSK3, PSK4, PSK6, PSKR2, PSRP3/1, PSRP5, PSY1, PTAC12, PTAC13, PTAC16, PTAC17, PTAC18,
PTAC6, PTB2, PTF1, PTR2, PTR3, PTR4, PUB14, PUB18, PUB19, PUB22, PUB23, PUB29, PUB9, PUCHI, PUM11, PUM16, PUM19, PUM20, PUM21, PUM22, PUM23, PUM24, PUM4, PUM5, PUM7,
PUMP1, PUP10, PUP11, PUP15, PUP19, PUP4, PUP5, PUR5, PUT2, PWP2, PYD4, PYE, PYK10, PYL2, PYL4, PYL5, PYL6, PYL7, PYR1, QRT2, QWRF2, QWRF3, RAB1A, RAB1C, RAB28,
RAB6A, RAB7B, RAB8C, RABA1f, RABA1g, RABA1i, RABA2c, RABA2D, RABA4a, RABA4C, RABA5b, RABC2b, RABE1c, RABE1e, RABG3B, RAC10, RAC2, RAC6, RAD9, RAE1, RALFL17, RALFL19, RALFL22, RALFL24, RALFL25,
RALFL3, RALFL32, RAN-1, RAN3, RAN4, RANBP1, RANGAP1, RANGAP2, RAP, RAP2.1, RAP2.10, RAP2.4, RAP2.7, RAP74, RAPTOR2, RAS1, RAT5, RAV1, RAX2, RBCS2B, RBK1, RBL10, RBL12, RBL14, RBL2,
RBOHB, RBOHD, RBP45A, RBP47A, RBP47B, RBR1, RCA, RCAR3, RCI2A, RCI3, RD21A, RD22, RD28, RDM1, RDR1, RDR2, RDUF1, RECA2, RECA3, RECQ4A, RECQ4B, RECQSIM, REF4, REM1, REN1,
REP, REV3, RFC3, RFL1, RGA1, RGF5, RGL1, RGL2, RGLG3, RGP2, RH1, RH8, RHA1, RHA1A, RHA1B, RHB1A, RHD1, RHD4, RHD6, RHL41, RHM1, RHON1, RHS12, RHS14, RHS16,
RHS18, RHS19, RHS8, RIBA2, RIC7, RID2, RIK, RIN13, RIN3, RIN4, RIP4, RIPK, RKF2, RKF3, RKL1, RKP, RLK, RLP1, RLP11, RLP12, RLP16, RLP20, RLP21, RLP26, RLP27,
RLP3, RLP31, RLP36, RLP38, RLP50, RLP56, RLP57, RLP7, RLT2, RMA1, RMA2, RMA3, RNEE/G, RNL, RNS2, RNS3, ROH1, ROP2, ROP9, ROPGAP3, ROPGEF10, ROPGEF4, ROPGEF5, ROPGEF6, ROPGEF7,
ROS3, ROT3, ROXY1, ROXY2, RP1, RPA2, RPA32B, RPA70C, RPD1, RPF1, RPF2, RPF3, RPI2, RPK1, RPK2, RPL27, RPL34, RPL3B, RPM1, RPN10, RPN12b, RPN1B, RPN8A, RPP5, RPS10B,
rps15ae, RPS2, RPS28, RPS4, RPS5, RPT5B, RR1, RR10, RR14, RR18, RR2, RR20, RR22, RR3, RRA2, RRP4, RRP41L, RRTF1, RS2Z32, RSH3, RSL1, RSL2, RSL4, RST1, RSW10,
RSZ21, RSZ22, RTFL11, RTFL16, RTFL17, RTFL18, RTFL4, RTFL6, RTFL8, RTFL9, RTL3, RTM2, RTNLB13, RUP1, RUP2, RUS1, RUS5, RUXF, RVE1, RVE8, RWA4, RWP1, RXF26, S1P, SAC51,
SAC9, SAD2, SADHU5-2, SAG18, SAG20, SAG24, SAG29, SAH7, SAMTL, SAP10, SAP7, SAR1, SAR1B, SAR3, SARA1A, SARD1, SARK, SAUL1, SAUR15, SAUR21, SAUR9, SBE2.1, SBE2.2, SBP2, SBT3.3,
SBT3.5, SBT4.12, SBT4.13, SBTI1.1, SCA3, SCAMP2, SCAMP3, SCAR2, SCC3, SCE1, SCI1, SCL1, SCL14, SCL3, SCL30A, SCL5, SCL8, SCO1, SCO3, SCP2, SCPL12, scpl18, scpl20, scpl22, scpl23,
scpl25, scpl26, scpl28, scpl29, scpl31, SCPL32, scpl33, SCPL34, scpl42, SCPL45, scpl46, scpl47, SCPL51, SCRL15, SCRL18, SCRL25, SCRL3, SCRL5, SCRL7, SCRM2, SCY2, SD1-29, SDC, SDD1, SDE3,
SDG11, SDG14, SDG29, SDH2-3, SDH6, SDHAF2, SDIR1, SDP1-LIKE, SDR2, SDR3, SDRB, SDT, SEC, SEC22, SEC61 BETA, SEC8, SEF, SEN1, SEOa, SEOR1, SEP1, SEP2, SEP3, SERAT2;1, SERAT2;2,
SERPIN1, SESA2, SESA3, SESA5, SETH1, SETH5, SETH6, SEX1, SFH12, SGB1, SGR4, SGR5, SGR9, SGS3, SGT, SHA, SHA1, SHD, SHH2, SHL1, SHM2, SHM4, SHN1, SHN3, SHOT1,
SHP1, SHP2, SHR, SHT, SHV3, SIAR1, SIB1, SIB2, SIEL, SIG4, SIK1, SIM, SINAT2, SIP1, SIP3, SIP4, SIRANBP, SIZ1, SK16, SK19, SK20, SK21, SK32, SKIP1, SKIP2,
SKIP5, SKIP6, sks10, sks11, sks12, sks13, sks14, sks16, SKS6, sks9, SLAH1, SLAH3, SLAH4, SLD1, SLD2, SLK1, SLK2, SLOMO, SLY1, SLY2, SMB, SMC2, SmD3, SMG7, SMO1-2,
SMT2, SNG1, SNOR77, SnRK1.3, SNRK2-8, SNRK2.10, SNRK2.3, SNRK2.9, SOB3, SOB5, SOFL1, SOFL2, SOL1, SOM, SOS1, SOS2, SOS3, SOUL-1, SOX, SP1L3, SP1L4, SPA1, SPA4, SPDS1, SPDS2,
SPDS3, SPHK1, SPHK2, SPIK, SPK1, SPL, SPL12, SPL15, SPL3, SPL4, SPL8, SPP, SPP1, SPPA, SPPL2, SPPL3, SPPL4, SPPL5, SPS1, SPS2, SPS2F, SPT, SPT16, SPX1, SPY,
SQD1, SQE6, SQP1, SQP2, SR34a, SR45, SRC2, SRF1, SRF2, SRF3, SRF4, SRF5, SRF6, SRFR1, SRG3, SRO1, SRO2, SRP3, SRS5, SRS7, SS2, SSI2, SSL1, SSL3, SSP5,
ST2A, ST2B, STI, STIPL1, STM, STN7, STN8, STO, STP1, STP12, STP14, STP2, STP4, STP6, STP9, STR18, STS, STT3B, STV1, STY17, STY2, STY46, STY8, STZ, SUA,
SUC1, SUC2, SUE4, SULTR3;1, SULTR3;2, SUMO1, SUMO5, SUN1, SUO, SUP, SUR1, SURF1, SUS1, SUS2, SUT2, SUT4, SUVH1, SUVH3, SUVH6, SUVH7, SUVH9, SVL1, SVL2, SVR1, SVR3,
SWA1, SWC2, SWEET1, SWEET11, SWEET14, SWEET3, SWEET8, SWEETIE, SYCO ARATH, SYN2, SYN3, SYN4, SYP111, SYP122, SYP21, SYP23, SYP31, SYP43, SYP61, TAA1, TAC1, TADA, TAF11, TAF11b, TAF12,
TAF14, TAF15, TAF6B, TAFII59, TAG1, TAO1, TAP38, TAR1, TAS1A, TAS1B, TAS1C, TAS2, TAS3, TAS3b, TBL1, TBL11, TBL18, TBL20, TBL22, TBL27, TBL30, TBL35, TBL36, TBL37, TBL38,
TBL42, TBL45, TBL5, TBL7, TBL8, TBL9, TBP1, TCH2, TCP10, TCP11, TCP14, TCP15, TCP17, TCP24, TCP3, TCP4, TCP5, TCP9, TCX2, TDF1, TDP1, TDT, TEL1, TEL2, TERT,
TET13, TET14, TET16, TET17, TET3, TFIIS, TFL2, TGA1, TGA10, TGA4, TGA6, TGA7, TGA9, TGG1, TGG2, TGG3, TGH, TH7, THA1, THAS1, THE1, THFS, THH1, THI1, THI2.1,
THI2.2, THIC, THO2, TI1, TIC, Tic20-V, TIC21, TIF3H1, TIFY8, TIL, TIL2, TIM, TIM10, TIM17-1, TIM17-3, TIN1, TINY2, TIP, TIP1;3, TIP2, TIP2;3, TIR1, TK1a, TK1b, TKL,
TLL1, TLP18.3, TLP4, TLP8, TLP9, TMKL1, TMM, TMO6, TMT2, TMT3, TNO1, TOC1, TOC132, TOC159, TOC75-III, TOE2, TOM20-4, TOM40, TOP1BETA, TOP3A, TOPII, TOPP7, TOR, TOZ, TPI,
TPK1, TPK4, TPL, TPP, TPPC, TPPD, TPPE, TPPG, TPPH, TPPJ, TPR1, TPR13, TPR2, TPR7, TPS03, TPS04, TPS1, TPS10, TPS11, TPS13, TPS14, TPS21, TPS7, TPS8, TPST,
TRE1, TRFL3, TRFL5, TRFL6, TRFL8, TRFL9, TRM11, TRM17, TRM23, TRM25, TRM27, TRM34, TRM9, TRN1, TROL, TRP1, TRS120, TRX-M4, TRX3, TRZ4, TSB2, TSD2, TSF, TSO1, TSPO,
TT12, TT16, TT7, TTA2, TTL, TTL1, TTL3, TTL4, TTN5, TTN8, TUA2, TUA4, TUB5, TUB8, TUF, TXND9, TYRDC, U1.5, U1A, U2.2, U2.3, U2.7, U2AF35B, U3B, U60.1F,
UBA1, UBA2A, UBC16, UBC23, UBC25, UBC32, UBC33, UBC35, UBC4, UBC5, UBC6, UBC9, UBP11, UBP12, UBP13, UBP15, UBP16, UBP17, UBP19, UBP20, UBP21, UBP22, UBP25, UBP26, UBP4,
UBQ3, UCH1, UCN, UCNL, UCP5, UGD2, UGE1, UGLYAH, UGT71B1, UGT71B5, UGT71C3, UGT71C4, UGT72B3, UGT72E1, UGT73B1, UGT73B2, UGT73B3, UGT73B4, UGT73B5, UGT73C2, UGT73D1, UGT74B1, UGT74E2, UGT74F2, UGT75B1,
UGT76B1, UGT76C2, UGT84A1, UGT84A2, UGT85A1, UGT85A3, UGT85A4, UGT87A2, UGT88A1, UGT89B1, UK/UPRT1, UKL2, UKL3, UKL5, ULI3, ULP1D, UMAMIT10, UMAMIT11, UMAMIT12, UMAMIT15, UMAMIT16-psi, UMAMIT17, UMAMIT19, UMAMIT20, UMAMIT22,
UMAMIT23, UMAMIT25, UMAMIT26, UMAMIT27, UMAMIT28, UMAMIT29, UMAMIT3, UMAMIT30, UMAMIT31, UMAMIT32, UMAMIT34, UMAMIT35, UMAMIT36, UMAMIT45, UND, UNE1, UNE10, UNE11, UNE5, UP6, UPL6, UPL7, UPM1, URE, UREG,
URH1, URH2, URO, UTR1, UTR2, UTR3, UTR6, UVH3, UVH6, UVR3, UVR8, UXS3, VAB1, VAD1, VAG2, VAMP712, VAMP713, VAMP725, VAP27-1, VCS, VEL1, VEL2, VEP1, VGDH2, VHA-A3,
VHP2;2, VIP4, VIT1, VLN1, VLN3, VND7, VPS11, VPS15, VPS22, VPS24.1, VPS24.2, VPS28-1, VPS35B, VSR1, VTC2, VTC5, VTE5, VTI13, VTI1B, WAG1, WAG2, WAKL2, WAKL4, WAKL5, WAT1,
WAV2, WAVE2, WAVH1, WAVH2, WEE1, WES1, WIH1, WIN1, WIN2, WIP2, WIT1, WIT2, WNK2, WNK4, WNK6, WNK8, WNK9, WOL, WOX1, WOX10, WOX12, WOX13, WOX4, WPP1, WPP3,
WR3, WRI4, WRKY10, WRKY11, WRKY12, WRKY13, WRKY17, WRKY20, WRKY21, WRKY22, WRKY23, WRKY27, WRKY28, WRKY29, WRKY3, WRKY30, WRKY31, WRKY32, WRKY35, WRKY38, WRKY40, WRKY41, WRKY42, WRKY43, WRKY46,
WRKY47, WRKY48, WRKY49, WRKY51, WRKY53, WRKY54, WRKY55, WRKY6, WRKY62, WRKY65, WRKY66, WRKY67, WRKY69, WRKY7, WRKY70, WRKY71, WRKY75, WRKY8, WRR4, WSD1, WTF1, XBAT32, XBAT35, XBCP3, XCP1,
XCP2, XCT, XERO1, XF1, XI-I, XIB, XIC, XIG, XIP1, XK-2, XND1, XPB2, XPL1, XRCC2, XRCC4, XRN2, XRN4, XSP1, XT1, XTH2, XTH21, XTH24, XTH26, XTH28, XTH30,
XTH32, XTH33, XTH6, XTH9, XW6, XXT3, XXT5, XYL1, XYP1, Y14, YCF37, YDA, YLMG1-2, YLS5, YSL1, YSL2, YSL7, YUC1, YUC11, YUC3, YUC4, YUC5, YUC6, YUC8, YUC9,
ZAR1, ZAT11, ZAT6, ZCF37, ZEU1, ZF1, ZF14, ZF2, ZF3, ZFHD1, ZFN1, ZFN3, ZFP2, ZFP4, ZFP6, ZFP8, ZIF1, ZIFL1, ZIP1, ZIP10, ZIP2, ZIP3, ZIP4, ZIP5, ZIP6,
ZIP7, ZIP8, ZKT, ZPR1, ZW18, ZW2, ZW9, ZWI, ZYP1b
